Organism: Mus musculus
Source: TransmiR v3, literature

Activated microRNAs (2):
- mmu-mir-374: PMID 24335970
- mmu-mir-9-1: PMID 24335970

Transcription factor: Nfatc1 (nuclear factor of activated T cells, cytoplasmic, calcineurin dependent 1)
